Organism: Homo sapiens
Source: ChEA3 tissue library, upper GI
Content: genes co-expressed with the factor in samples of this tissue

Co-expressed genes (300):
GUCY1A1, DPYSL2, JAKMIP1, GPR22, CELF4, LONRF2, SLC6A5, VWC2L, RP1-13D10.3, RP11-561N12.6, RAB28P3, CA10, TSBP1, RAB28P2, UBE2NL, FGF13, CCDC188, ALDOAP1, REEP1, CADM1, STXBP1, KCTD16, RPL23AP73, SLC5A7, BEX2,
RPL17P49, IPO8P1, TOX2, SEPTIN6, FBP1, CYFIP2, MTMR6, OLFM1, KCNQ5, HNRNPA1P5, GNAZ, MARCKSL1, RP11-307E17.11, RP4-657E11.10, RP13-650G11.1, PIK3R1, CLASP2, NNAT, RHOQ, RNASEK-C17orf49, TIGD4, RP11-745A24.1, PHOX2A, HMX2, LIMS2,
GRIA2, MFSD1P1, SIAH3, RERE, KCNIP1, RAMP1, STMN4, ANK2, RPL37P3, DLGAP2, BEX1, INA, SGIP1, CHRNA7, AC241377.1, RIIAD1, TAC1, TMEM59L, TAS2R12P, RP11-157L3.11, DPYSL3, PCSK1N, MTCL3, RPS20P21, FSTL5,
KCNRG, DSCAM, MT3, WWTR1, GAP43, STMN1, CALM1, RP11-667M19.9, DTNA, C6orf52, RP11-631M21.7, GJA4, ERC2, TUBB2B, DUSP8, MYT1, ATE1OSP, TMEM44, FAM219A, NUDT10, TSPAN7, MYEF2, PTPRG, DLG2, EBF3,
CCDC171, KRT17P7, RP11-934B9.3, ELAVL4, NRBF2, CD34, LEFTY2, MAP1A, LSAMP, STMN2, PCDHA7, RP11-841C19.1, AKAP6, EPHA5, RAPGEF6, TUBA1A, CHRNA1, CA4, APLN, ELAVL3, CRMP1, C22orf39, GET1, NOL4, RPS3AP29,
TSPAN2, PAPOLG, NPDC1, GLULP5, CCL25, MFNG, PCDH12, FBLL1, CALM2, CNTNAP4, KDR, FTH1P23, MAP6, RNF112, MTND1P9, PRND, NCAM2, RNF150, KIF3C, BTBD8, CACNA2D1, PCDHGB6, NSG1, TSHZ3, MAPRE2,
CLEC4GP1, KALRN, RPL21P32, UCHL1, C3orf49, KIFAP3, SCN3A, LY6H, RAB6B, DCDC2C, PDCL3P5, PHACTR1, SRCIN1, BTNL9, ZFPM2, PDE3A, GP6, SOBP, FGF10, RPS16P8, PLPP7, PDZRN3, ADCYAP1R1, AC005300.5, NFASC,
PRIMA1, ZKSCAN8P1, USP29, NPM1P50, TMEM178B, NELL2, PKIA, LL0XNC01-116E7.1, AP000350.6, CDH5, ATRNL1, APBA1, RFTN1, DCX, LUC7L3, DNALI1, MEIS1, PPIG, TAGLN3, APLP1, CXXC4, GNG3, TPSG1, CPNE8, PRR29,
RP11-693N9.2, EPHA7, BEST1, CNTNAP2, PRORSD1P, MYT1L, RP11-1023L17.1, TTC3, SOX4, CIRBP, ATCAY, DCTN6, FNDC9, PLCB1, FRS3, TUBB3, DIXDC1, GSTA4, CROCCP4, SYCP1, NEUROD4, CCDC82, AP3B2, DIRAS2, KRT17P5,
MEIS3, TMEM200C, KRT17P4, SYT5, PTPN20, CCDC112, TDRD9, ASCL1, SRGAP3, ASB16, BICD1, FLRT2, AC000095.12, GLRA3, DERL2, CTSF, PPP1R3F, HNRNPA1P23, DISP3, DLX2, DCLK1, ASTN1, XXBAC-B444P24.10, ZNF704, CD93,
DLX5, RP11-722G7.1, HCN1, MEX3A, TCF4, TOGARAM1, APC, PIH1D1, SETP21, SLC2A12, CRACD, CNTFR, ZCCHC4, PSMA2, CLDN5, HSPB9, PTPRM, EDA2R, DLC1, HFM1, ADAMDEC1, DNLZ, CEP68, CNBD1, TMEM179,
DMD, NDFIP1, ZNF331, FAM184A, SCG5, WSCD2, KIF5A, TUBB2A, LINGO2, C5orf15, TCAF1, RTN1, SATB1, HAND2, PXYLP1, PLEKHM3, ANKRD29, ALK, NICOL1, DENND5B, H3-3A, PCDH17, TARS3, ACAN, PHACTR3

Transcription factor: BNC2 (basonuclin zinc finger protein 2)
